Organism: Mus musculus
Source: miEAA, NPInter mature

microRNAs (1):
mmu-miR-205-5p

microRNA set: NONMMUG036129
